Set: Signal Transduction of S1P Receptor WP1391
Species: Danio rerio
Database: FishEnrichr library WikiPathways 2018
Set type: genes taking part in a curated pathway

Genes (21):
akt2, akt3b, asah1b, gnai1, gnai2b, gnai3, LOC100332187, mapk1, mapk12b, mapk3, mapk4, mapk6, mapk7, pik3c2b, plcb3, racgap1, s1pr1, s1pr2, s1pr5b, smpd2a, sphk2
